# Dyssynergia cerebellaris myoclonica

Organism: Homo sapiens
Source: Enrichr library Rare Diseases AutoRIF ARCHS4 Predictions
Set type: genes associated with a disease
Resource: https://amp.pharm.mssm.edu/geneshot/

Genes (200):
ANKRD52, NFIC, BCL2L2, AGT, ALB, PKD1, LYNX1, SNAP25, SRRM2, GABRD, PPP6R2, PRKAR1B, NPIPA1, NFIX, PHYHIP, SLC12A4, GRIN1, POM121, NCDN, KLC2, SPTBN4, CAMK2A, WNK1, PC, NDRG2,
AC138969.4, F2, PAQR6, ZC3H7B, BTBD2, APOH, SYN1, HCN2, FAIM2, GLUD1, CAMK2B, FGG, SEMA4G, NPTXR, PIP5K1C, ARHGEF25, CLSTN1, IGFBP1, CLSTN3, ITIH3, CNTNAP1, RP5-1187M17.10, NCOR2, PCYT2, TOM1L2,
NACC2, UBR4, C5, GDI1, GBF1, NFE2L1, CPLX1, SNCB, PROC, ALDH4A1, HLF, PPP2R2C, SLC12A5, HUWE1, SORT1, KCNC3, MINK1, MTCL2, THRA, SERPINF2, SERPINA5, GNB1, DNAJB2, MEGF8, AHSG,
HDLBP, TAOK2, RRBP1, CPLX2, SERPINA7, ATRN, AMBP, ASPNAT, SLC25A23, PSD, ATP1A3, C2orf72, MCF2L, ABR, DNM1, ASGR2, SRCAP, ADGRB2, STX1B, KCNJ4, MYRF, HECTD4, EVI5L, CDK18, KCNT1,
NOP9, MAP3K10, MAP1A, TOLLIP, MADD, ARHGAP35, PITPNM2, GPC3, AGPAT3, PLEKHB1, SUPT6H, BSN, CALM3, SLC23A2, MST1P2, MST1, RAP1GAP, KCNIP3, KCNJ9, HPN, MAPK8IP3, SBF1, SREBF2, HIPK2, TPPP,
KIF1A, TBC1D9B, NGEF, CEND1, MTURN, PI4KA, TP53INP2, ITIH2, PPFIA4, SPTBN1, PPFIA3, TPCN1, NOMO1, CAMKK2, A2M, PNMA8B, KIF5A, RP11-958N24.1, CDC42BPB, CAMTA2, APOA2, NUMA1, FGA, TMEM63B, SYP,
SMLR1, APOM, PPP3R1, PRRC2B, ASGR1, FBXO41, PAH, C4A, CTIF, PACSIN1, FAM168A, ILRUN, PRRC2A, SLC17A7, FGL1, NOMO2, SEC16A, LGI3, FBXO31, ATXN2L, GAS7, SPTBN2, MAP4, ATXN7L3, APOB,
ATP2B2, SNPH, F5, AGFG2, FBXL16, TF, CIC, BRSK1, MLXIPL, ABCA2, ZSWIM8, NCS1, CFI, FAM163B, DLG4, AGAP3, PRKCE, SPTAN1, TEF, MTSS2, SEPTIN5, PLEKHM2, LMTK3, SERPIND1, ACAP3
